# intrinsic apoptotic signaling pathway in response to DNA damage by p53 class mediator

Organism: Mus musculus
Source: Gene Ontology annotations
Aspect: biological process
Evidence codes: IBA biological aspect of ancestor; IDA direct assay; IEA electronic annotation; IGI genetic interaction; IMP mutant phenotype; ISO sequence orthology; ISS sequence or structural similarity

The series of molecular signals in which an intracellular signal is conveyed to trigger the apoptotic death of a cell. The pathway is induced by the cell cycle regulator phosphoprotein p53, or an equivalent protein, in response to the detection of DNA damage, and ends when the execution phase of apoptosis is triggered.

Genes annotated directly (32):
- Aen (apoptosis enhancing nuclease): involved in, ISS; IBA; ISO
- Atad5 (ATPase family, AAA domain containing 5): acts upstream of or within, IGI with Trp73 PMID:15983387; IGI with Trp53 PMID:15983387
- Bag6 (BCL2-associated athanogene 6): involved in, ISS; IEA; ISO
- Bbc3 (BCL2 binding component 3): acts upstream of or within, IMP (occurs in fibroblast) PMID:16151013
- Bcl3 (B cell leukemia/lymphoma 3): acts upstream of or within, ISO
- Brca2 (breast cancer 2, early onset): acts upstream of or within, IMP (occurs in small intestine) PMID:15735671; IGI with Trp53 PMID:17476307
- Cdip1 (cell death inducing Trp53 target 1): acts upstream of or within, ISO | involved in, IBA
- Cdkn1a (cyclin dependent kinase inhibitor 1A): acts upstream of or within, IMP PMID:12952892
- Chek2 (checkpoint kinase 2): acts upstream of or within, IMP PMID:10710310
- Ddit4 (DNA-damage-inducible transcript 4): involved in, IMP PMID:21896779
- Dyrk2 (dual-specificity tyrosine phosphorylation regulated kinase 2): involved in, ISS; IEA; ISO
- Ep300 (E1A binding protein p300): involved in, IEA; ISO
- Hipk1 (homeodomain interacting protein kinase 1): acts upstream of or within, IGI with Hipk2 (occurs in fibroblast) PMID:16537918; IGI with Trp53 (occurs in fibroblast) PMID:16537918 | involved in, IBA
- Hipk2 (homeodomain interacting protein kinase 2): acts upstream of or within, IGI with Hipk2 (occurs in fibroblast) PMID:16537918; IGI with Trp53 (occurs in fibroblast) PMID:16537918 | involved in, IBA
- Ifi204 (interferon activated gene 204): acts upstream of or within, ISO PMID:14654789
- Msh2 (mutS homolog 2): acts upstream of or within, IGI with Trp53 (occurs in large intestine crypt of lieberkuhn) PMID:10097137
- Nupr1 (nuclear protein transcription regulator 1): acts upstream of or within, IMP (occurs in fibroblast) PMID:11896600
- Phlda3 (pleckstrin homology like domain, family A, member 3): involved in, ISS; IBA; IEA; ISO
- Pmaip1 (phorbol-12-myristate-13-acetate-induced protein 1): acts upstream of or within, IDA PMID:10807576
- Pml (promyelocytic leukemia): involved in, IMP PMID:15626733
- Ppp2r5c (protein phosphatase 2, regulatory subunit B', gamma): involved in, ISO
- Pycard (PYD and CARD domain containing): involved in, IEA; ISO
- Rps27l (ribosomal protein S27-like): involved in, IEA; ISO
- Shisa5 (shisa family member 5): acts upstream of or within, IDA PMID:12135983
- Sirt1 (sirtuin 1): involved in, ISS; IEA; ISO
- Snw1 (SNW domain containing 1): involved in, ISS; ISO
- Tmem109 (transmembrane protein 109): acts upstream of or within, IMP (occurs in ciliated cell) PMID:20060811 | involved in, IBA
- Topors (topoisomerase I binding, arginine/serine-rich): acts upstream of or within, IDA PMID:15735665
- Trp53 (transformation related protein 53): acts upstream of or within, IMP PMID:12135983; IMP PMID:12952892; IGI with Trp73 PMID:15983387; IGI with Atad5 PMID:15983387; 5 more | involved in, IDA PMID:16213212; IMP PMID:20818388; IBA; IEA; 1 more
- Trp63 (transformation related protein 63): acts upstream of or within, IMP (occurs in oocyte; occurs in ovary) PMID:17122775 | involved in, IBA
- Trp73 (transformation related protein 73): involved in, ISS; IBA; IEA; ISO
- Usp28 (ubiquitin specific peptidase 28): involved in, ISS; ISO

Identifier: GO:0042771
Parent terms: is a intrinsic apoptotic signaling pathway in response to DNA damage; is a intrinsic apoptotic signaling pathway by p53 class mediator
